PMC6637205 F2
Homo sapiens, Enrichr library PFOCR Pathways 2023

Study: PMC6637205
Set type: genes read from a pathway figure of a published paper
Resource: https://pfocr.wikipathways.org/

Genes (14):
- ACTR2 (actin related protein 2)
- BMP4 (bone morphogenetic protein 4)
- BMPR2 (bone morphogenetic protein receptor type 2)
- FGF21 (fibroblast growth factor 21)
- SERPINA5 (serpin family A member 5)
- SMAD1 (SMAD family member 1)
- SMAD2 (SMAD family member 2)
- SMAD3 (SMAD family member 3)
- SMAD4 (SMAD family member 4)
- SMAD5 (SMAD family member 5)
- SP1 (Sp1 transcription factor)
- SP3 (Sp3 transcription factor)
- TGFB2 (transforming growth factor beta 2)
- TGFB3 (transforming growth factor beta 3)
